# SRY (sex determining region Y)

Organism: Homo sapiens
Source: ChEA3 tissue library, liver
Content: genes co-expressed with the factor in samples of this tissue

Co-expressed genes (300):
RP11-241F15.9, KRT37, KRTAP3-1, LCE2C, CRLF1, COL9A3, CLIC4P2, TMEM59L, BPIFB6, RP11-146E13.5, MRGPRX4, RP11-241F15.7, KB-1125A3.14, GPHA2, NALF2, OTOS, RPS12, DHRS2, AC090774.2, AL022345.7, RP11-1281K21.1, SNX18P3, AP000351.13, WDR46, CTRL,
AC018463.5, ATIC, IL17B, SPHK1, EPOP, PHB1P4, ETV4, DGKK, ISM2, DDX27, CTD-2510F5.6, RPL27, PRPF6, CYP2W1, PSMB5, RPS27A, RP4-595K12.2, RP1-228P16.1, SMYD5, RP11-715I4.1, TOMM34, LYRM4, RP11-168A11.4, RP11-895M11.2, RSL24D1P6,
NPM3, RPL37A, RP11-530A18.1, FDXR, TAS1R1, SNRPB, RPL12P25, RPS4Y1, C20orf204, EIF2B4, CACNA2D4, SLC22A31, ASPSCR1, RP11-501C14.9, PRMT5, CTD-2224J9.4, RP11-807E13.3, NEDD8, DNAJC7, NME1, RCOR2, SNX18P12, BNIP3P6, FAM43B, ARFGAP1,
RPL9P8, NGDN, NUDC, CCDC137, RP1-186E20.1, AC105399.2, OR2F1, NOTUM, RP11-536C10.19, RSL1D1, RP11-583F2.6, NRBP1, COL9A2, SRM, OXA1L, NT5DC2, RP11-496I2.5, TTC27, PYCR1, SOX12, ITPA, CCDC86, AL357140.1, HSP90AB1, AC006548.19,
TGIF2, USP9YP13, RALY, SP5, NR5A1, ACRV1, EEF1B2, KARS1, PFDN4, TMEM89, STK32C, FBL, RPS15A, PABPN1, ACTA1, CTD-2369P2.12, TFB1M, CTC-448F2.6, PRMT1, KLHL14, DCTN5, SSB, RP11-757O6.6, IPO4, OR9N1P,
ALYREF, CHST10, BRD7, PSMA6, CTNNBL1, SSC4D, SNX18P27, ZNF280A, SLC38A5, RPIA, LGALS7B, DCTPP1, RP11-671E7.1, LCE1B, CCT7, TRIM60P19, GNG4, AHSA1, IGDCC3, AC005189.6, CFAP100, ACTR5, BEST4, IGLVIVOR22-1, GEMIN2,
PPIAL4C, LTV1, FTSJ3, RP11-231C14.8, BYSL, CTD-2325A15.3, CFAP144, SRP68, CPLX2, MRGBP, ADISSP, E2F6, PLA2G3, PCNA, PSMC5, TRIM71, RP11-864N7.2, NOL7, GSPT1, MRPL52, TEAD4, RPL23, FBXL21P, SNRPD1, OBP2A,
RPS3AP24, CPNE1, MPHOSPH10, SAMD1, SNX5, GSTM3P1, RP11-577H5.1, CCT4, CATSPERQ, RPS3AP26, RP11-501C14.7, ISL2, ADRA2C, MAGEF1, ATAD3B, PES1, EMC9, RPS10, GALR2, NOB1, BLMH, SETD6, TRPC4AP, SNX25P1, RP11-490G8.1,
MTCO2P9, SCFD1, NANS, RPS12P28, UTP18, MZT1P2, RPS20P33, NAGPA, FOXD4L1, SPEF1, WDR12, CENPV, SEC23B, EEF1E1P1, SF3B5, DLX6, COASY, DGAT2L7P, RP11-649E7.8, ZCCHC3, COX7BP1, PHB1, NOMO1, RP11-674E16.1, SAC3D1,
NPAS1, NPIPP1, RRP9, RPL34, ATP2A1, IFT52, RPS29, GIP, RP11-358N4.3, SNRPB2, TLX2, NELFCD, GMPR2, RPL24, MESD, ANP32B, VN1R46P, CDK5RAP1, SCAMP5, WDCP, STMN3, NPM2, ERP29P1, C14orf119, RPS20P35,
TIMCC, RPS21, VN2R17P, FBXO2, RP11-348H3.4, RP11-676B18.2, ARSI, AIFM3, TOMM6, RPL11, RPUSD4, FAR2P1, TEDC2, POLR3E, NOP9, RP11-587D21.1, RAD54L, MACROH2A2, XRCC6, SEMA3B, TXNL4A, SAE1, DDX1, PPP4C, AATF,
CCNE1, NCOA5, PPIL1, NUCLEOLIN, RSL24D1P11, NOL11, TNP1, PSMD1, RNF31, H2AX, UCN3, ATP5MC1P4, DLL3, UBFD1, OGFOD3, MZT2B, RPS28P7, PNKDP1, EIPR1, ERAS, XPO5, TPD52L2, RP11-639F1.1, RP11-715G15.2, RP11-377K22.2
